Organism: Mus musculus
Source: CellMarker 2.0
Tissue: Lung
Condition: normal

Marker genes (46):
- fibronectin: experiment (PMID 27582065)
- Itga9 (integrin alpha 9): single-cell sequencing (PMID 26600239)
- Actg2 (actin, gamma 2, smooth muscle, enteric): review (PMID 30427276); single-cell sequencing (PMID 26600239)
- Scara5 (scavenger receptor class A, member 5): single-cell sequencing (PMID 26600239)
- Rgs2 (regulator of G-protein signaling 2): single-cell sequencing (PMID 26600239)
- Cd248 (CD248 antigen, endosialin): single-cell sequencing (PMID 26600239)
- Aspn (asporin): experiment (PMID 33599610); single-cell sequencing (PMID 29590628)
- Scx (scleraxis scleraxis bHLH transcription factor): single-cell sequencing (PMID 29590628)
- Myocd (myocardin): single-cell sequencing (PMID 26600239)
- Pdlim3 (PDZ and LIM domain 3): single-cell sequencing (PMID 26600239)
- Gypc (glycophorin C): single-cell sequencing (PMID 26600239)
- Robo1 (roundabout guidance receptor 1): single-cell sequencing (PMID 26600239)
- Mustn1 (musculoskeletal, embryonic nuclear protein 1): single-cell sequencing (PMID 26600239, 29590628)
- Ighmbp2 (immunoglobulin mu DNA binding protein 2): experiment (PMID 32059772)
- Myh11 (myosin, heavy polypeptide 11, smooth muscle): experiment (PMID 29590628); review (PMID 30427276); single-cell sequencing (PMID 26600239)
- Fstl1 (follistatin-like 1): single-cell sequencing (PMID 26600239)
- Mfap2 (microfibrillar-associated protein 2): single-cell sequencing (PMID 26600239)
- Ednrb (endothelin receptor type B): single-cell sequencing (PMID 26600239)
- Ckb (creatine kinase, brain): single-cell sequencing (PMID 26600239)
- α-SMA: experiment (PMID 32764116, 33541093)
- Myl9 (myosin, light polypeptide 9, regulatory): review (PMID 30427276); single-cell sequencing (PMID 26600239)
- Nt5e (5' nucleotidase, ecto): single-cell sequencing (PMID 26600239)
- Col1a1 (collagen, type I, alpha 1): experiment (PMID 24762191)
- Tbx5 (T-box 5): single-cell sequencing (PMID 26600239)
- Acta2 (actin alpha 2, smooth muscle, aorta): reported as alphaSMA; experiment (PMID 19939260, 24762191, 25047515, 26600197, 27582065, 28702480, 29590628, 33599610); review (PMID 30427276); single-cell sequencing (PMID 26600239, 29590628)
- Iigp1 (interferon inducible GTPase 1): single-cell sequencing (PMID 26600239)
- Mllt3 (myeloid/lymphoid or mixed-lineage leukemia; translocated to, 3): single-cell sequencing (PMID 26600239)
- Tagln (transgelin): experiment (PMID 29590628); review (PMID 30427276); single-cell sequencing (PMID 26600239)
- Nrep (neuronal regeneration related protein): single-cell sequencing (PMID 26600239)
- Smpx (small muscle protein, X-linked): single-cell sequencing (PMID 26600239)
- AC124170.2: single-cell sequencing (PMID 26600239)
- Mgp (matrix Gla protein): single-cell sequencing (PMID 26600239)
- Sms (spermine synthase): single-cell sequencing (PMID 26600239)
- Junb (jun B proto-oncogene, AP-1 transcription factor subunit): single-cell sequencing (PMID 29590628)
- αSMA: experiment (PMID 34446466)
- Tpm2 (tropomyosin 2, beta): single-cell sequencing (PMID 26600239)
- AP1: single-cell sequencing (PMID 29590628)
- Ghr (growth hormone receptor): single-cell sequencing (PMID 26600239)
- Hhip (Hedgehog-interacting protein): experiment (PMID 34375314)
- Mylk (myosin, light polypeptide kinase): single-cell sequencing (PMID 26600239)
- Nnat (neuronatin): single-cell sequencing (PMID 26600239)
- Synpo2 (synaptopodin 2): single-cell sequencing (PMID 26600239)
- Igf1 (insulin-like growth factor 1): single-cell sequencing (PMID 26600239)
- Pdgfra (platelet derived growth factor receptor, alpha polypeptide): single-cell sequencing (PMID 26600239)
- Enc1 (ectodermal-neural cortex 1): single-cell sequencing (PMID 26600239)
- Tgfbi (transforming growth factor, beta induced): review (PMID 30427276); single-cell sequencing (PMID 26600239)

Cell type: Myofibroblast, Lung
Cell Ontology: CL:0002241
Papers: PDGF-Ralpha gene expression predicts proliferation, but PDGF-A suppresses transdifferentiation of neonatal mouse lung myofibroblasts. Respiratory research 2009 (PMID 19939260) | Arsenic trioxide inhibits transforming growth factor-beta1-induced fibroblast to myofibroblast differentiation in vitro and bleomycin induced lung fibrosis in vivo. Respiratory research 2014 (PMID 24762191) | Therapeutic targeting of SRC kinase in myofibroblast differentiation and pulmonary fibrosis. The Journal of pharmacology and experimental therapeutics 2014 (PMID 25047515) | MicroRNA-27a-3p Is a Negative Regulator of Lung Fibrosis by Targeting Myofibroblast Differentiation. American journal of respiratory cell and molecular biology 2015 (PMID 26600197) | SINCERA: A Pipeline for Single-Cell RNA-Seq Profiling Analysis. PLoS computational biology 2015 (PMID 26600239) | EZH2 enhances the differentiation of fibroblasts into myofibroblasts in idiopathic pulmonary fibrosis. Physiological reports 2016 (PMID 27582065) | Dataset on transcriptional profiles and the developmental characteristics of PDGFRalpha expressing lung fibroblasts. Data in brief 2017 (PMID 28702480) | Single-Cell Deconvolution of Fibroblast Heterogeneity in Mouse Pulmonary Fibrosis. Cell reports 2018 (PMID 29590628)
